Organism: Homo sapiens
Source: Probes & Drugs

Targets (6):
- CYP2D6 (cytochrome P450 family 2 subfamily D member 6 (gene/pseudogene)): biochemical pActivity 5.34
- CYP3A4 (cytochrome P450 family 3 subfamily A member 4): biochemical pActivity 6.4
- USP21 (ubiquitin specific peptidase 21): inhibitor; biochemical pActivity 8.22; cellular pActivity 10.02
- CYP2C8 (cytochrome P450 family 2 subfamily C member 8): biochemical pActivity 5.33
- ACHE (acetylcholinesterase (Yt blood group)): biochemical pActivity 5.12
- MAPKAPK5 (MAPK activated protein kinase 5): biochemical pActivity 5.07

Compound: BAY-805
